# Mechanical complication of unspecified genitourinary device, implant, and graft

Organism: Homo sapiens
Source: Enrichr library PheWeb 2019
Set type: genes mapped to variants associated with a trait
Resource: http://pheweb.sph.umich.edu/

Genes (18):
RBMS3, ZNF365, TTC7B, NADK, ZFAT, CNGA2, AC114783.1, AC005549.3, RPS6KA2, LRP1B, CCL11, SLC25A46, OCM, CCL7, PSD4, CYP4F22, INHBA, FBXL20
